Phenotype: viable vegetative cell population (part 3 of 16)
Species: Schizosaccharomyces pombe
Database: PomBase single-locus phenotype annotations
Description: A cell population phenotype in which cells in the population are viable in the vegetative growth phase of the life cycle.
Identifier: FYPO:0002060
Synonyms: viable cell population during vegetative growth
Parent terms: is a viable cell population
Child terms with annotated genes: slow vegetative cell population growth (453); decreased vegetative cell population growth (2666); normal vegetative cell population growth (1243); normal vegetative cell population growth rate (105)
Further genes annotated only to more specific terms: 364

Genes whose perturbation gives this phenotype, continued:
- pan3: pan3delta (deletion, microscopy) PMID:20473289; pan3delta (deletion, microscopy) PMID:23697806
- pmc3: pmc3delta (deletion, microscopy) PMID:18310102; pmc3delta (deletion, microscopy) PMID:20473289; pmc3delta (deletion, microscopy) PMID:23697806
- pik3: pik3delta (deletion, microscopy) PMID:20473289; pik3delta (deletion, microscopy) PMID:23697806; pik3delta (deletion, cell growth assay) PMID:16615890
- SPOM_SPBC25B2.03: SPBC25B2.03delta (deletion, microscopy) PMID:20473289; SPBC25B2.03delta (deletion, microscopy) PMID:23697806
- SPOM_SPAC1687.14C: SPAC1687.14cdelta (deletion, microscopy) PMID:20473289; SPAC1687.14cdelta (deletion, microscopy) PMID:23697806
- ecl2: ecl2delta (deletion, cell growth assay) PMID:27168121
- csc1: csc1delta (deletion, microscopy) PMID:20473289; csc1delta (deletion, microscopy) PMID:23697806
- SPOM_SPBC8D2.11: SPBC8D2.11delta (deletion, microscopy) PMID:20473289; SPBC8D2.11delta (deletion, microscopy) PMID:23697806
- spt4: spt4delta (deletion, microscopy) PMID:20473289; spt4delta (deletion, microscopy) PMID:23697806
- pmr1: pmr1delta (deletion, microscopy) PMID:20473289; pmr1delta (deletion, microscopy) PMID:23697806; pmr1+ (wild_type, Overexpression, cell growth assay) PMID:15470240
- dtd1: dtd1delta (deletion, microscopy) PMID:20473289; dtd1delta (deletion, microscopy) PMID:23697806
- SPOM_SPAC9.08C: SPAC9.08cdelta (deletion, microscopy) PMID:20473289; SPAC9.08cdelta (deletion, microscopy) PMID:23697806
- toe4: toe4delta (deletion, microscopy) PMID:20473289; toe4delta (deletion, microscopy) PMID:23697806
- mpc1: mpc1delta (deletion, microscopy) PMID:20473289; mpc1delta (deletion, microscopy) PMID:23697806
- SPOM_SPAC4H3.03C: SPAC4H3.03cdelta (deletion, microscopy) PMID:20473289; SPAC4H3.03cdelta (deletion, microscopy) PMID:23697806
- mag1: mag1delta (deletion, microscopy) PMID:20473289; mag1delta (deletion, microscopy) PMID:23697806
- rum1: rum1delta (deletion, microscopy) PMID:20473289; rum1delta (deletion, microscopy) PMID:23697806; rum1delta (deletion, cell growth assay) PMID:27168121
- ecm31 (3-methyl-2-oxobutanoatehydroxymethyltransferase): ecm31delta (deletion, microscopy) PMID:20473289; ecm31delta (deletion, microscopy) PMID:23697806
- SPOM_SPAC9.02C: SPAC9.02cdelta (deletion, microscopy) PMID:20473289; SPAC9.02cdelta (deletion, microscopy) PMID:23697806
- nic1 (plasma membrane NiCoT heavy metal ion transmembrane transporter Nic1): nic1delta (deletion, microscopy) PMID:20473289; nic1delta (deletion, microscopy) PMID:23697806
- rex4: rex4delta (deletion, microscopy) PMID:20473289; rex4delta (deletion, microscopy) PMID:23697806
- ams2: ams2delta (deletion, cell growth assay) PMID:20519959
- SPOM_SPBC428.15: SPBC428.15delta (deletion, microscopy) PMID:20473289; SPBC428.15delta (deletion, microscopy) PMID:23697806
- tts1: tts1delta (deletion, microscopy) PMID:20473289; tts1delta (deletion, microscopy) PMID:23697806
- vps1301 (lipid transfer protein): vps1301delta (deletion, microscopy) PMID:20473289; vps1301delta (deletion, microscopy) PMID:23697806
- urg3: urg3delta (deletion, microscopy) PMID:20473289; urg3delta (deletion, microscopy) PMID:23697806
- mip1: mip1+ (wild_type, Knockdown, cell growth assay) PMID:10648609
- hsk1 (Dbf4(Dfp1)-dependent protein kinase Hsk1): hsk1-1312 (amino_acid_mutation, Not assayed or wild type, cell growth assay) PMID:11027263
- cmk2: cmk2delta (deletion, microscopy) PMID:20473289; cmk2delta (deletion, microscopy) PMID:23697806; cmk2delta (deletion, cell growth assay) PMID:11886858; 2 more
- rep1: rep1delta (deletion, microscopy) PMID:20473289; rep1delta (deletion, microscopy) PMID:23697806
- mug125: mug125delta (deletion, microscopy) PMID:20473289; mug125delta (deletion, microscopy) PMID:23697806
- thi7 (transporter Thi7): thi7delta (deletion, microscopy) PMID:20473289; thi7delta (deletion, microscopy) PMID:23697806
- sds22: sds22-S198G (amino_acid_mutation, Not assayed or wild type, cell growth assay) PMID:15335873; sds22-V162G (amino_acid_mutation, Not assayed or wild type, cell growth assay) PMID:15335873; sds22-E142P (amino_acid_mutation, Not assayed or wild type, cell growth assay) PMID:15335873; 2 more
- rpl1602 (60S ribosomal protein uL13): rpl1602delta (deletion, microscopy) PMID:20473289; rpl1602delta (deletion, microscopy) PMID:23697806
- css1: css1delta (deletion, microscopy) PMID:20473289; css1delta (deletion, cell growth assay) PMID:20519959; css1delta (deletion, microscopy) PMID:23697806
- SPOM_SPCC613.01: SPCC613.01delta (deletion, microscopy) PMID:20473289; SPCC613.01delta (deletion, microscopy) PMID:23697806
- alo1: alo1delta (deletion, microscopy) PMID:20473289; alo1delta (deletion, microscopy) PMID:23697806
- naa30: naa30delta (deletion, microscopy) PMID:20473289; naa30delta (deletion, microscopy) PMID:23697806
- png3 (protein Png3): png3delta (deletion, microscopy) PMID:20473289; png3delta (deletion, microscopy) PMID:23697806
- SPOM_SPBC26H8.13C: SPBC26H8.13cdelta (deletion, microscopy) PMID:20473289; SPBC26H8.13cdelta (deletion, microscopy) PMID:23697806
- pmp31: pmp31delta (deletion, microscopy) PMID:20473289; pmp31delta (deletion, microscopy) PMID:23697806
- bot1: bot1delta (deletion, microscopy) PMID:23697806
- tpx1: tpx1delta (deletion, cell growth assay) PMID:24521463
- flx1: flx1delta (deletion, microscopy) PMID:20473289; flx1delta (deletion, microscopy) PMID:23697806
- lys3: lys3delta (deletion, microscopy) PMID:20473289; lys3delta (deletion, microscopy) PMID:23697806
- ppk13: ppk13delta (deletion, microscopy) PMID:20473289; ppk13delta (deletion, microscopy) PMID:23697806
- sec28: sec28delta (deletion, microscopy) PMID:20473289; sec28delta (deletion, microscopy) PMID:23697806
- dak1: dak1delta (deletion, microscopy) PMID:20473289; dak1delta (deletion, microscopy) PMID:23697806
- snf59: snf59delta (deletion, microscopy) PMID:20473289; snf59delta (deletion, microscopy) PMID:23697806
- wtf9: wtf9delta (deletion, microscopy) PMID:20473289
- omh4: omh4delta (deletion, microscopy) PMID:20473289; omh4delta (deletion, microscopy) PMID:23697806
- cpn1: cpn1delta (deletion, microscopy) PMID:20473289; cpn1delta (deletion, microscopy) PMID:23697806
- rpl803: rpl803delta (deletion, microscopy) PMID:20473289; rpl803delta (deletion, microscopy) PMID:23697806
- SPOM_SPBC28E12.02: SPBC28E12.02delta (deletion, microscopy) PMID:20473289; SPBC28E12.02delta (deletion, microscopy) PMID:23697806
- meu31: meu31delta (deletion, microscopy) PMID:20473289; meu31delta (deletion, microscopy) PMID:23697806; meu31delta (deletion, cell growth assay) PMID:16615890
- mug42: mug42delta (deletion, microscopy) PMID:20473289; mug42delta (deletion, microscopy) PMID:23697806
- neo1: neo1delta (deletion, microscopy) PMID:20473289; neo1delta (deletion, microscopy) PMID:23697806
- shr3: shr3delta (deletion, microscopy) PMID:20473289; shr3delta (deletion, microscopy) PMID:23697806
- sfp1: sfp1delta (deletion, microscopy) PMID:20473289; sfp1delta (deletion, microscopy) PMID:23697806
- ubc7: ubc7delta (deletion, microscopy) PMID:20473289; ubc7delta (deletion, microscopy) PMID:23697806
- met6: met6delta (deletion, microscopy) PMID:20473289; met6delta (deletion, microscopy) PMID:23697806
- exo70: exo70delta (deletion, microscopy) PMID:20473289; exo70delta (deletion, microscopy) PMID:23697806; exo70delta (deletion, cell growth assay) PMID:12618370
- SPOM_SPAC1071.09C: djc9delta (deletion, microscopy) PMID:20473289; djc9delta (deletion, microscopy) PMID:23697806
- SPOM_SPCC576.17C: SPCC576.17cdelta (deletion, microscopy) PMID:20473289; SPCC576.17cdelta (deletion, microscopy) PMID:23697806
- trm6 (translation initiation factor eIF-3 gamma subunit Gcd10): trm6delta (deletion, microscopy) PMID:20473289; trm6delta (deletion, microscopy) PMID:23697806
- hsp9: hsp9delta (deletion, microscopy) PMID:20473289; hsp9delta (deletion, microscopy) PMID:23697806
- pyp2: pyp2delta (deletion, microscopy) PMID:20473289; pyp2delta (deletion, microscopy) PMID:23697806
- dal81: dal81delta (deletion, microscopy) PMID:20473289; dal81delta (deletion, microscopy) PMID:23697806
- wtf23: wtf23delta (deletion, microscopy) PMID:20473289; wtf23delta (deletion, microscopy) PMID:23697806
- hpt1: hpt1delta (deletion, microscopy) PMID:20473289; hpt1delta (deletion, microscopy) PMID:23697806
- mug100: mug100delta (deletion, microscopy) PMID:20473289; mug100delta (deletion, microscopy) PMID:23697806
- sfr1: sfr1delta (deletion, microscopy) PMID:20473289; sfr1delta (deletion, microscopy) PMID:23697806; sfr1delta (deletion, cell growth assay) PMID:16615890
- hat1: hat1delta (deletion, microscopy) PMID:20473289; hat1delta (deletion, microscopy) PMID:23697806
- fah1: fah1delta (deletion, cell growth assay) PMID:20519959
- dus1: dus1delta (deletion, microscopy) PMID:20473289; dus1delta (deletion, microscopy) PMID:23697806
- dnm1: dnm1delta (deletion, microscopy) PMID:20473289; dnm1delta (deletion, microscopy) PMID:23697806
- SPOM_SPCC191.03C: SPCC191.03cdelta (deletion, microscopy) PMID:20473289; SPCC191.03cdelta (deletion, microscopy) PMID:23697806
- SPOM_SPAC3F10.16C: SPAC3F10.16cdelta (deletion, microscopy) PMID:20473289; SPAC3F10.16cdelta (deletion, microscopy) PMID:23697806
- SPOM_SPAP14E8.05C: SPAP14E8.05cdelta (deletion, microscopy) PMID:20473289; SPAP14E8.05cdelta (deletion, microscopy) PMID:23697806
- muk1: muk1delta (deletion, microscopy) PMID:20473289; muk1delta (deletion, microscopy) PMID:23697806
- prp3: prp3-2 (unknown, Not assayed or wild type, cell growth assay) PMID:9745017
- nif1: nif1delta (deletion, microscopy) PMID:20473289; nif1delta (deletion, microscopy) PMID:23697806; nif1delta (deletion, cell growth assay) PMID:9135149
- cqd1: cqd1delta (deletion, microscopy) PMID:20473289; cqd1delta (deletion, microscopy) PMID:23697806
- SPOM_SPCC965.14C: fcy1delta (deletion, microscopy) PMID:20473289; fcy1delta (deletion, microscopy) PMID:23697806; fcy1delta (deletion, cell growth assay) PMID:16615890
- SPOM_SPAC11D3.02C (ELLA family acetyltransferase): SPAC11D3.02cdelta (deletion, microscopy) PMID:20473289; SPAC11D3.02cdelta (deletion, microscopy) PMID:23697806
- oss1: oss1delta (deletion, microscopy) PMID:20473289; oss1delta (deletion, microscopy) PMID:23697806
- inp53: inp53delta (deletion, microscopy) PMID:20473289; inp53delta (deletion, microscopy) PMID:23697806
- SPOM_SPAC1B1.02C: SPAC1B1.02cdelta (deletion, microscopy) PMID:20473289; SPAC1B1.02cdelta (deletion, microscopy) PMID:23697806
- dfg501: dfg501delta (deletion, microscopy) PMID:20473289; dfg501delta (deletion, microscopy) PMID:23697806
- str3 (siderophore-Fe(3+) transporter Str3): str3delta (deletion, microscopy) PMID:20473289; str3delta (deletion, microscopy) PMID:23697806
- mug122: mug122delta (deletion, microscopy) PMID:20473289; mug122delta (deletion, microscopy) PMID:23697806
- mga2: mga2delta (deletion, microscopy) PMID:20473289; mga2delta (deletion, microscopy) PMID:23697806
- srp7 (ncRNA): srp7-A192C,G193C (nucleotide_mutation, Not assayed or wild type, cell growth assay) PMID:1315954; srp7-A162C,C164G (nucleotide_mutation, Not assayed or wild type, cell growth assay) PMID:8390662; srp7-A170C (nucleotide_mutation, Not assayed or wild type, cell growth assay) PMID:1315954; 88 more
- hrp1: hrp1delta (deletion, microscopy) PMID:20473289; hrp1delta (deletion, microscopy) PMID:23697806
- sec3: sec3delta (deletion, cell growth assay) PMID:22768263; sec3-913 (amino_acid_mutation, Not assayed or wild type, cell growth assay) PMID:28765280; sec3-913 (amino_acid_mutation, Overexpression, cell growth assay) PMID:28765280
- efm3: efm3delta (deletion, microscopy) PMID:20473289; efm3delta (deletion, microscopy) PMID:23697806
- SPOM_SPAC607.06C: SPAC607.06cdelta (deletion, microscopy) PMID:20473289; SPAC607.06cdelta (deletion, microscopy) PMID:23697806
- pfl2: pfl2delta (deletion, cell growth assay) PMID:20519959
- pho7: pho7delta (deletion, microscopy) PMID:20473289; pho7delta (deletion, microscopy) PMID:23697806
- SPOM_SPCPB1C11.03: SPCPB1C11.03delta (deletion, microscopy) PMID:20473289; SPCPB1C11.03delta (deletion, microscopy) PMID:23697806
- SPOM_SPCC569.03: SPCC569.03delta (deletion, microscopy) PMID:20473289; SPCC569.03delta (deletion, microscopy) PMID:23697806
- SPOM_SPAC3H1.08C: SPAC3H1.08cdelta (deletion, microscopy) PMID:20473289; SPAC3H1.08cdelta (deletion, microscopy) PMID:23697806
- ath1 (ataxin-2-like protein): ath1delta (deletion, microscopy) PMID:20473289; ath1delta (deletion, microscopy) PMID:23697806
- llp1: llp1delta (deletion, microscopy) PMID:20473289; llp1delta (deletion, microscopy) PMID:23697806
- hen1: hen1delta (deletion, microscopy) PMID:20473289; hen1delta (deletion, microscopy) PMID:23697806
- uch2 (ubiquitin hydrolase Uch2): uch2delta (deletion, microscopy) PMID:20473289; uch2delta (deletion, microscopy) PMID:23697806; uch2delta (deletion, cell growth assay) PMID:23496905
- mat3-Mc: mat3-Mcdelta (deletion, microscopy) PMID:23697806
- set7: set7delta (deletion, microscopy) PMID:20473289; set7delta (deletion, microscopy) PMID:23697806
- hem3: hem3delta (deletion, microscopy) PMID:20473289; hem3delta (deletion, microscopy) PMID:23697806
- eca39: eca39delta (deletion, microscopy) PMID:20473289; eca39delta (deletion, microscopy) PMID:23697806; eca39delta (deletion, cell growth assay) PMID:12618370
- adg3: adg3delta (deletion, microscopy) PMID:20473289; adg3delta (deletion, microscopy) PMID:23697806
- pex6: pex6delta (deletion, microscopy) PMID:20473289; pex6delta (deletion, microscopy) PMID:23697806
- brl1: brl1delta (deletion, microscopy) PMID:20473289; brl1delta (deletion, microscopy) PMID:23697806
- SPOM_SPBC11C11.06C: mom14delta (deletion, microscopy) PMID:20473289; mom14delta (deletion, microscopy) PMID:23697806
- hri1: hri1delta (deletion, microscopy) PMID:20473289; hri1delta (deletion, microscopy) PMID:23697806
- cwf16: cwf16delta (deletion, microscopy) PMID:20473289; cwf16delta (deletion, microscopy) PMID:23697806
- rnf10: rnf10delta (deletion, microscopy) PMID:20473289; rnf10delta (deletion, microscopy) PMID:23697806
- fal1: fal1delta (deletion, microscopy) PMID:20473289; fal1delta (deletion, microscopy) PMID:23697806
- nrd1: nrd1delta (deletion, microscopy) PMID:20473289; nrd1delta (deletion, microscopy) PMID:23697806; nrd1delta (deletion, cell growth assay) PMID:15277777; 1 more
- ats1: ats1delta (deletion, microscopy) PMID:20473289; ats1delta (deletion, microscopy) PMID:23697806
- yih1: yih1delta (deletion, microscopy) PMID:20473289; yih1delta (deletion, microscopy) PMID:23697806
- sws1: sws1delta (deletion, microscopy) PMID:20473289; sws1delta (deletion, microscopy) PMID:23697806
- mpd2 (GYF domain protein): mpd2delta (deletion, microscopy) PMID:20473289; mpd2delta (deletion, microscopy) PMID:23697806
- SPOM_SPBC337.02C: SPBC337.02cdelta (deletion, cell growth assay) PMID:16615890
- ist1: ist1delta (deletion, microscopy) PMID:20473289; ist1delta (deletion, microscopy) PMID:23697806
- rps1102: rps1102delta (deletion, microscopy) PMID:20473289; rps1102delta (deletion, microscopy) PMID:23697806
- dgc1: dgc1delta (deletion, microscopy) PMID:20473289; dgc1delta (deletion, microscopy) PMID:23697806
- zrg17: zrg17delta (deletion, microscopy) PMID:20473289; zrg17delta (deletion, microscopy) PMID:23697806
- mak3: mak3delta (deletion, microscopy) PMID:20473289; mak3delta (deletion, microscopy) PMID:23697806
- pct1: pct1-Ndelta50 (partial_amino_acid_deletion, Not assayed or wild type, cell growth assay) PMID:12788946; pct1-Ndelta40 (partial_amino_acid_deletion, Not assayed or wild type, cell growth assay) PMID:12788946
- pfl5: pfl5delta (deletion, microscopy) PMID:20473289; pfl5delta (deletion, microscopy) PMID:23697806
- cox19: cox19delta (deletion, microscopy) PMID:20473289; cox19delta (deletion, microscopy) PMID:23697806
- mdm31: mdm31delta (deletion, microscopy) PMID:20473289; mdm31delta (deletion, microscopy) PMID:23697806
- alp31: alp31+ (wild_type, Overexpression, microscopy) PMID:10978278; alp31delta (deletion, microscopy) PMID:20473289; alp31delta (deletion, microscopy) PMID:23697806
- ptc1: ptc1::ura4+ (disruption, cell growth assay) PMID:7859738; ptc1delta (deletion, microscopy) PMID:20473289; ptc1delta (deletion, microscopy) PMID:23697806
- SPOM_SPAC3H8.04: SPAC3H8.04delta (deletion, microscopy) PMID:20473289; SPAC3H8.04delta (deletion, microscopy) PMID:23697806
- tfb6: tfb6delta (deletion, microscopy) PMID:20473289; tfb6delta (deletion, microscopy) PMID:23697806
- sxa1: sxa1delta (deletion, microscopy) PMID:20473289; sxa1delta (deletion, microscopy) PMID:23697806
- bch1: bch1delta (deletion, microscopy) PMID:20473289; bch1delta (deletion, microscopy) PMID:23697806
- SPOM_SPAC694.04C: myg1delta (deletion, microscopy) PMID:20473289; myg1delta (deletion, microscopy) PMID:23697806
- rtf1: rtf1delta (deletion, microscopy) PMID:20473289; rtf1delta (deletion, microscopy) PMID:23697806
- dao1 (D-amino acid oxidase): dao1delta (deletion, microscopy) PMID:20473289; dao1delta (deletion, microscopy) PMID:23697806
- ltc2: ltc2delta (deletion, microscopy) PMID:20473289; ltc2delta (deletion, microscopy) PMID:23697806
- ntp1: ntp1delta (deletion, microscopy) PMID:20473289; ntp1delta (deletion, microscopy) PMID:23697806
- SPOM_SPCC13B11.02C: SPCC13B11.02cdelta (deletion, microscopy) PMID:20473289; SPCC13B11.02cdelta (deletion, microscopy) PMID:23697806
- mug37 (protein mug37): mug37delta (deletion, microscopy) PMID:20473289; mug37delta (deletion, microscopy) PMID:23697806
- pht1: pht1delta (deletion, microscopy) PMID:20473289; pht1delta (deletion, microscopy) PMID:23697806; pht1delta (deletion, cell growth assay) PMID:7808414
- SPOM_SPAC26H5.07C: SPAC26H5.07cdelta (deletion, microscopy) PMID:20473289; SPAC26H5.07cdelta (deletion, microscopy) PMID:23697806
- imt2: imt2delta (deletion, microscopy) PMID:20388730; imt2delta (deletion, microscopy) PMID:20473289; imt2delta (deletion, microscopy) PMID:23697806
- top1: top1-710 (unknown, Not assayed or wild type, cell growth assay) PMID:6090122; top1-1386 (unknown, Not assayed or wild type, cell growth assay) PMID:6090122; top1delta (deletion, microscopy) PMID:20473289; 1 more
- myh1 (DNA adenine glycosylase Myh1): myh1delta (deletion, microscopy) PMID:20473289; myh1delta (deletion, microscopy) PMID:23697806
- SPOM_SPBC18H10.18C: SPBC18H10.18cdelta (deletion, microscopy) PMID:20473289; SPBC18H10.18cdelta (deletion, microscopy) PMID:23697806
- xan1: xan1delta (deletion, microscopy) PMID:20473289; xan1delta (deletion, microscopy) PMID:23697806
- zip2: zip2delta (deletion, microscopy) PMID:20473289; zip2delta (deletion, microscopy) PMID:23697806
- SPOM_SPAC869.04: SPAC869.04delta (deletion, microscopy) PMID:20473289; SPAC869.04delta (deletion, microscopy) PMID:23697806
- atg1801 (WD repeat-containing protein Atg1801): atg1801delta (deletion, microscopy) PMID:20473289; atg1801delta (deletion, microscopy) PMID:23697806
- SPOM_SPBC1604.16C: SPBC1604.16cdelta (deletion, microscopy) PMID:20473289; SPBC1604.16cdelta (deletion, microscopy) PMID:23697806
- ndk1: ndk1delta (deletion, microscopy) PMID:20473289; ndk1delta (deletion, microscopy) PMID:23697806
- rbm10: rbm10delta (deletion, microscopy) PMID:20473289; rbm10delta (deletion, microscopy) PMID:23697806
- txc1: txc1delta (deletion, microscopy) PMID:20473289; txc1delta (deletion, microscopy) PMID:23697806; txc1delta (deletion, cell growth assay) PMID:12618370
- SPOM_SPCC1442.11C (uncharacterized protein): SPCC1442.11cdelta (deletion, microscopy) PMID:20473289; SPCC1442.11cdelta (deletion, microscopy) PMID:23697806
- cki2: cki2delta (deletion, microscopy) PMID:20473289; cki2delta (deletion, microscopy) PMID:23697806
- wat1 (TOR complex subunit Wat1): wat1-1 (amino_acid_mutation, Not assayed or wild type, cell growth assay) PMID:9108274; wat1delta (deletion, microscopy) PMID:20473289; wat1delta (deletion, microscopy) PMID:23697806; 1 more
- mtd1 (methylenetetrahydrofolate reductase): mtd1delta (deletion, microscopy) PMID:20473289; mtd1delta (deletion, microscopy) PMID:23697806
- deg1: deg1delta (deletion, microscopy) PMID:20473289; deg1delta (deletion, microscopy) PMID:23697806
- oac1: oac1delta (deletion, microscopy) PMID:20473289; oac1delta (deletion, microscopy) PMID:23697806
- SPOM_SPAC1F7.10: SPAC1F7.10delta (deletion, microscopy) PMID:20473289; SPAC1F7.10delta (deletion, microscopy) PMID:23697806
- SPOM_SPCC737.05: SPCC737.05delta (deletion, microscopy) PMID:20473289; SPCC737.05delta (deletion, microscopy) PMID:23697806
- nas6: nas6delta (deletion, microscopy) PMID:20473289; nas6delta (deletion, microscopy) PMID:23697806
- dca7: dca7delta (deletion, microscopy) PMID:20473289; dca7delta (deletion, microscopy) PMID:23697806
- ght3: ght3delta (deletion, microscopy) PMID:20473289; ght3delta (deletion, microscopy) PMID:23697806
- tht1: tht1delta (deletion, microscopy) PMID:20473289; tht1delta (deletion, microscopy) PMID:23697806
- tcb3: tcb3delta (deletion, microscopy) PMID:20473289; tcb3delta (deletion, microscopy) PMID:23697806
- dhm1 (ankyrin repeat-containing protein): dhm1delta (deletion, microscopy) PMID:20473289; dhm1delta (deletion, microscopy) PMID:23697806
- mfm1: mfm1delta (deletion, microscopy) PMID:20473289; mfm1delta (deletion, microscopy) PMID:23697806
- sdj1: sdj1delta (deletion, microscopy) PMID:20473289; sdj1delta (deletion, microscopy) PMID:23697806
- php5: php5delta (deletion, microscopy) PMID:20473289; php5delta (deletion, microscopy) PMID:23697806
- gep3: gep3delta (deletion, microscopy) PMID:20473289; gep3delta (deletion, microscopy) PMID:23697806
- mfs1: mfs1delta (deletion, microscopy) PMID:20473289; mfs1delta (deletion, microscopy) PMID:23697806
- arg1: arg1delta (deletion, microscopy) PMID:20473289; arg1delta (deletion, microscopy) PMID:23697806; arg1delta (deletion, cell growth assay) PMID:27168121
- SPOM_SPBC1604.03C (uncharacterized protein): SPBC1604.03cdelta (deletion, microscopy) PMID:20473289; SPBC1604.03cdelta (deletion, microscopy) PMID:23697806
- sec65: sec65delta (deletion, microscopy) PMID:20473289; sec65delta (deletion, microscopy) PMID:23697806
- SPOM_SPBC405.02C: SPBC405.02cdelta (deletion, microscopy) PMID:20473289; SPBC405.02cdelta (deletion, microscopy) PMID:23697806
- hob1: hob1delta (deletion, microscopy) PMID:20473289; hob1delta (deletion, microscopy) PMID:23697806
- mat1-Mi: mat1-Midelta (deletion, microscopy) PMID:20473289
- atg14 (protein Atg14): atg14delta (deletion, microscopy) PMID:20473289; atg14delta (deletion, microscopy) PMID:23697806; atg14delta (deletion, cell growth assay) PMID:16615890
- mud1: mud1delta (deletion, microscopy) PMID:20473289; mud1delta (deletion, microscopy) PMID:23697806
- pas4: pas4delta (deletion, microscopy) PMID:20473289; pas4delta (deletion, microscopy) PMID:23697806
- rng10: rng10delta (deletion, microscopy) PMID:20473289; rng10delta (deletion, microscopy) PMID:23697806; rng10delta (deletion, cell growth assay) PMID:27168121; 1 more
- SPOM_SPAC14C4.04: SPAC14C4.04delta (deletion, microscopy) PMID:20473289; SPAC14C4.04delta (deletion, microscopy) PMID:23697806; SPAC14C4.04delta (deletion, cell growth assay) PMID:16615890
- fsv1: fsv1delta (deletion, microscopy) PMID:20473289; fsv1delta (deletion, microscopy) PMID:23697806
- mnh1: mnh1delta (deletion, microscopy) PMID:20473289; mnh1delta (deletion, microscopy) PMID:23697806; mnh1delta (deletion, cell growth assay) PMID:12618370
- hsp90: hsp90-E34A (amino_acid_mutation, Not assayed or wild type, cell growth assay) PMID:37120429
- cbp6: cbp6delta (deletion, microscopy) PMID:20473289; cbp6delta (deletion, microscopy) PMID:23697806
- tif512: tif512delta (deletion, microscopy) PMID:20473289; tif512delta (deletion, microscopy) PMID:23697806
- mrt4: mrt4delta (deletion, microscopy) PMID:20473289; mrt4delta (deletion, microscopy) PMID:23697806
- pfl7: pfl7delta (deletion, microscopy) PMID:20473289; pfl7delta (deletion, microscopy) PMID:23697806
- toe2: toe2delta (deletion, microscopy) PMID:20473289; toe2delta (deletion, microscopy) PMID:23697806
- oma1: oma1delta (deletion, microscopy) PMID:20473289; oma1delta (deletion, microscopy) PMID:23697806
- eif21: eif21delta (deletion, microscopy) PMID:20473289; eif21delta (deletion, microscopy) PMID:23697806
- SPOM_SPBC215.01 (GTPase-activating protein): gyp4delta (deletion, microscopy) PMID:20473289; gyp4delta (deletion, microscopy) PMID:23697806
- leu3: leu3delta (deletion, microscopy) PMID:20473289; leu3delta (deletion, microscopy) PMID:23697806
- ire1: ire1delta (deletion, microscopy) PMID:20473289; ire1delta (deletion, microscopy) PMID:23697806
- mug15: mug15delta (deletion, microscopy) PMID:20473289; mug15delta (deletion, microscopy) PMID:23697806; mug15delta (deletion, cell growth assay) PMID:16615890
- pex19: pex19delta (deletion, microscopy) PMID:20473289; pex19delta (deletion, microscopy) PMID:23697806
- lys9: lys9delta (deletion, microscopy) PMID:20473289; lys9delta (deletion, microscopy) PMID:23697806
- trm12: trm12delta (deletion, microscopy) PMID:20473289; trm12delta (deletion, microscopy) PMID:23697806
- cmp7: cmp7delta (deletion, microscopy) PMID:20473289; cmp7delta (deletion, microscopy) PMID:23697806
- mam4: mam4delta (deletion, microscopy) PMID:20473289; mam4delta (deletion, microscopy) PMID:23697806
- atp16: atp16delta (deletion, microscopy) PMID:20473289; atp16delta (deletion, microscopy) PMID:23697806
- mrm2: mrm2delta (deletion, microscopy) PMID:20473289; mrm2delta (deletion, microscopy) PMID:23697806
- sdh3: sdh3delta (deletion, microscopy) PMID:20473289; sdh3delta (deletion, microscopy) PMID:23697806
- plh1: plh1delta (deletion, microscopy) PMID:20473289; plh1delta (deletion, microscopy) PMID:23697806; plh1delta (deletion, cell growth assay) PMID:12963726
- slt1: slt1delta (deletion, microscopy) PMID:20473289; slt1delta (deletion, microscopy) PMID:23697806; slt1delta (deletion, cell growth assay) PMID:15797925
- cid14: cid14delta (deletion, microscopy) PMID:20473289; cid14delta (deletion, microscopy) PMID:23697806
- ski7: ski7delta (deletion, microscopy) PMID:20473289; ski7delta (deletion, microscopy) PMID:23697806
- SPOM_SPAC18B11.09C: SPAC18B11.09cdelta (deletion, microscopy) PMID:20473289; SPAC18B11.09cdelta (deletion, microscopy) PMID:23697806
- mas5: mas5delta (deletion, microscopy) PMID:20473289; mas5delta (deletion, microscopy) PMID:23697806
- SPOM_SPCC569.07: SPCC569.07delta (deletion, microscopy) PMID:20473289; SPCC569.07delta (deletion, microscopy) PMID:23697806
- rpl3002: rpl3002delta (deletion, microscopy) PMID:20473289; rpl3002delta (deletion, microscopy) PMID:23697806
- gpx1: gpx1delta (deletion, microscopy) PMID:20473289; gpx1delta (deletion, microscopy) PMID:23697806
- SPOM_SPAC57A10.08C: SPAC57A10.08cdelta (deletion, microscopy) PMID:20473289; SPAC57A10.08cdelta (deletion, microscopy) PMID:23697806
- met14: met14delta (deletion, microscopy) PMID:20473289; met14delta (deletion, microscopy) PMID:23697806
- med6: med6delta (deletion, microscopy) PMID:20473289; med6delta (deletion, microscopy) PMID:23697806
- SPOM_SPCC569.06: SPCC569.06delta (deletion, microscopy) PMID:20473289; SPCC569.06delta (deletion, microscopy) PMID:23697806
- his5: his5delta (deletion, microscopy) PMID:20473289; his5delta (deletion, microscopy) PMID:23697806
- ams1: ams1delta (deletion, microscopy) PMID:20473289; ams1delta (deletion, microscopy) PMID:23697806
- SPOM_SPBC25B2.10: cru1delta (deletion, microscopy) PMID:20473289; cru1delta (deletion, microscopy) PMID:23697806
- rad16: rad16delta (deletion, microscopy) PMID:20473289; rad16delta (deletion, microscopy) PMID:23697806; rad16delta (deletion, cell growth assay) PMID:27168121
- hta1: hta1delta (deletion, microscopy) PMID:20473289; hta1delta (deletion, microscopy) PMID:23697806
- dsc4: dsc4delta (deletion, microscopy) PMID:20473289; dsc4delta (deletion, microscopy) PMID:23697806
- hva22 (ER membrane organization protein, HVA22/TB2/DP1 family protein): hva22delta (deletion, microscopy) PMID:20473289; hva22delta (deletion, microscopy) PMID:23697806
- hsp3103: hsp3103delta (deletion, microscopy) PMID:20473289; hsp3103delta (deletion, microscopy) PMID:23697806
- are2: are2delta (deletion, microscopy) PMID:20473289; are2delta (deletion, microscopy) PMID:23697806
- rpl3802: rpl3802delta (deletion, microscopy) PMID:20473289; rpl3802delta (deletion, microscopy) PMID:23697806
- gti1: gti1delta (deletion, microscopy) PMID:20473289; gti1delta (deletion, microscopy) PMID:23697806
- met17: met17delta (deletion, microscopy) PMID:20473289; met17delta (deletion, microscopy) PMID:23697806; met17delta (deletion, cell growth assay) PMID:12618370
- moc3: moc3delta (deletion, microscopy) PMID:20473289; moc3delta (deletion, microscopy) PMID:23697806
- SPOM_SPAC23H3.11C: max1delta (deletion, microscopy) PMID:20473289; max1delta (deletion, microscopy) PMID:23697806
- upf1: upf1delta (deletion, microscopy) PMID:20473289; upf1delta (deletion, microscopy) PMID:23697806; upf1delta (deletion, cell growth assay) PMID:16914721
- uch1: uch1delta (deletion, microscopy) PMID:20473289; uch1delta (deletion, microscopy) PMID:23697806; uch1delta (deletion, cell growth assay) PMID:23496905
- rec12: rec12delta (deletion, microscopy) PMID:20473289; rec12delta (deletion, microscopy) PMID:23697806; rec12delta (deletion, cell growth assay) PMID:8005432
- rpl4102: rpl4102delta (deletion, microscopy) PMID:20473289; rpl4102delta (deletion, microscopy) PMID:23697806
